Organism: Mus musculus
Source: miEAA, miRWalk GO mature

microRNAs (18):
- mmu-miR-7b-5p
- mmu-miR-9-5p
- mmu-miR-124-3p
- mmu-miR-301b-3p
- mmu-miR-324-3p
- mmu-miR-24-3p
- mmu-miR-149-5p
- mmu-miR-15a-5p
- mmu-miR-136-5p
- mmu-miR-758-3p
- mmu-miR-17-5p
- mmu-miR-181a-5p
- mmu-miR-425-5p
- mmu-miR-26a-5p
- mmu-miR-541-5p
- mmu-miR-340-5p
- mmu-miR-34b-5p
- mmu-miR-30e-5p

microRNA set: GO0005871 kinesin complex
